# thrombophlebitis

Organism: Rattus norvegicus
Source: Rat Genome Database disease ontology annotations
Evidence codes: IMP mutant phenotype; ISO sequence orthology

A phlebitis that results from a blood clot in the vessel.

Genes annotated directly (3):
- Mir223 (microRNA 223): IMP PMID:32141571
- Pros1 (protein S): ISO PMID:12907438
- RT1-CE13 (RT1 class I, locus CE13): ISO PMID:12372094

Identifier: DOID:3875
Synonyms: phlebitis and thrombophlebitis of superficial vessels of lower extremities; phlegmasia alba dolens; superficial thrombophlebitis of leg; thrombophlebitis of a superficial leg vein; thrombophlebitis of superficial veins of lower extremity
Parent terms: is a phlebitis; is a Venous Thrombosis
